# phosphodiesterase I activity

Organism: Caenorhabditis elegans
Source: Gene Ontology annotations
Aspect: molecular function
Evidence codes: IEA electronic annotation; ISS sequence or structural similarity

Catalysis of the sequential hydrolytic removal of 5'-nucleotides from the 3'-hydroxy termini of 3'-hydroxy-terminated oligonucleotides.

Genes annotated directly (1):
- fan-1 (Fanconi-associated nuclease;Fanconi-associated nuclease 1 homolog): enables, IEA; ISS

Identifier: GO:0004528
Parent terms: is a exonuclease activity; is a phosphoric diester hydrolase activity
